Organism: Xenopus laevis
Source: Gene Ontology annotations
Aspect: biological process
Evidence codes: IEA electronic annotation

Genes annotated directly: acts upstream of or within, IEA (30):
hgf.S, robo1.S, mbd5.L, ccn3.S, jag1.L, sirt1.L, ccn4.L, fgf3.L, mmp9.2.S, fat4.L, robo3.L, dusp10.S, csk.L, robo3.S, mmp9.S, sirt1.S, ccn3.L, robo1.L, gnl3.L, fat4.S, mbd5.S, jag1.S, hgf.L, celsr2.L, mecp2.S,
dicer1.L, mmp9.2.L, dusp10.L, smad2.L, itgb3.L

Further genes annotated to more specific terms (298):
hes2.L, nos1.L, sox12.S, nmu.L, serpine2.S, dact1.S, tmem98.L, fto.L, icoslg.S, scn5a.L, ikbke.L, adra2c.L, dll1.L, cartpt.L, septin7.L, cptp.L, gpatch3.L, fxr1.S, hes1.L, ccn1.L, adrb2.S, il11ra.L, pdcd1lg1.L, shoc2.S, ncmap.S,
svep1.L, mgp.S, zfp36l2.L, mtdh.S, notch2.L, hes4.L, ankh.S, rflnb.L, add1.S, lama5.L, gper1.S, ereg.S, prmt1.L, cpb2.L, chrm2.S, cnmd.S, emilin2.S, gltpd2.L, ripk2.L, hes1.S, anxa9.L, numb.S, thbs2.L, casp1.L, vtcn1.2.L,
adrb2.L, zic2.S, p2rx7.L, gdf5.L, bglap.S, def8.L, htr1a.L, agtr1.S, cblb.S, edn1.S, vtcn1.L, il10.L, hrh1.S, htr1d.S, csf3.L, gdnf.L, hsph1.S, crhr1.2.S, traf3.S, csf3.S, fgf2.L, otud5.S, runx1.S, casp1.S, ctnnb1.L,
slc15a4.L, fbn1.S, fgf1.L, bcl6.L, ppp1r11.L, htr1b.L, zfpm1.L, tesc.L, thbs1.S, fgf13.L, tmx1.S, tnnt1.S, prtg.S, ccn1l.L, kmt5b.S, tnnt3.S, axl.S, foxd3.S, rflnb.S, traf3.L, sfrp1.S, cacna1s.S, wdpcp.L, cnot3.L, fmr1.L,
aplnr.S, otud5.L, tlr3.L, ephb1.S, ccn1l.S, cnmd.L, atpsckmt.S, foxn4.S, btn2a2.L, mtor.L, serpinc1.S, mtpn.S, extl3.L, cd274.L, bmpr2.S, cacna1c.S, elapor2.L, tmem53.L, mturn.S, panx1.L, ventx1.L, foxo3.L, sars1.L, add1.L, tbk1.L,
ncmap.L, arg2.L, klhl25.L, zfpm1.S, arg2.S, cd28.L, sdhaf2.L, cblb.L, tgfb1.L, tp53bp1.L, myo18a.L, batf.L, lck.L, kmt5c.L, adra1a.L, panx2.L, ccn1.S, mtdh.L, serpinf2.S, nmu.S, serpinc1.L, mgp.L, hsph1.L, bmp4.S, pou5f3.2.L,
cdh2.L, pten.S, frzb2.S, notch3.L, tnfrsf11a.L, loxl2.L, htr2b.L, bag6.S, gltpd2.S, dll1.S, fgf9.S, foxg1.L, bag6.L, lhx1.L, fbn1.L, gdf5.S, olfm1.S, brd4.S, tmem53.S, ctps1.S, gapdh.S, scn5a.S, fmr1.S, bmp2.L, mtpn.L,
adgrb2.L, vsig4.L, kcnq1.L, rflna.S, sfrp1.L, serpine2.L, numbl.L, wnt8a.L, lgr4.S, cnot3.S, cd40.S, anxa5.S, ets1.L, cidea.S, jak2.L, prtg.L, cnot2.S, elavl1.L, panx2.S, bmp7.S, p2ry2.S, rbm15.L, skic8.L, tnnt2.L, gpr137b.L,
aplnr.L, sh3rf1.S, htr1b.S, foxd3.L, kdm1a.L, vash2.S, ripk2.S, cd86.S, qki.S, bmp4.L, adrb1.L, srpx2.L, vash1.L, htr1a.S, frmd8.L, tnnt3.L, rara.S, rflna.L, zbtb16.S, tyk2.L, scamp5.2.L, axl.L, sars1.S, notch2.S, il10.S,
elavl1.S, gsk3b.L, cd40.L, wnt11.S, sdhaf2.S, ovol2.L, lama4.L, chrm2.L, ovol2.S, kmt5b.L, crb2.S, serpinf2.L, pdcd1l2l.L, pak3.L, pithd1.L, anxa5.L, adra1b.S, pdcd1lg2.L, fbxw7.L, scamp5.2.S, edn3.S, apln.S, bcl6.S, hrh1.L, ambra1.S,
ets1.S, agtr1.L, jup.S, app.L, cbfa2t2.L, cfap20.S, tmx1.L, thbs2.S, vash2.L, ereg.L, pten.L, prmt1.S, rbm15.S, pag1.L, chrm3.L, fxr1.L, hmces.L, extl3.S, ctps1.L, frzb2.L, p2ry2.L, rassf10.L, amigo1.S, serpinf1.L, btg1.S,
edn1.L, qki.L, runx1.L, def8.S, bmp2.S, zic2.L, n4bp1.L, cpb2.S, edn2.S, zbtb16.L, cd28.S, adra1a.S, tmem178a.S, spsb3.L, pag1.S, lck.S, fbxw7.S, zfp36l2.S, alx1.L, rnf10.S, bmp7.L, btn2a2.S, brd4.L

GO term: regulation of multicellular organismal process
Any process that modulates the frequency, rate or extent of a multicellular organismal process, the processes pertinent to the function of a multicellular organism above the cellular level; includes the integrated processes of tissues and organs.
Identifier: GO:0051239
Parent terms: is a regulation of biological process
Regulates: regulates multicellular organismal process
Child terms with annotated genes: regulation of cytokine production (41); regulation of ossification (7); regulation of tissue remodeling (3); regulation of multicellular organism growth (2); regulation of system process (43); regulation of organ growth (1); regulation of behavior (7); regulation of coagulation (13); regulation of cell activation (44); positive regulation of multicellular organismal process (108); negative regulation of multicellular organismal process (93); regulation of morphogenesis of a branching structure (2); regulation of mucus secretion (2); regulation of multicellular organismal development (131); regulation of stem cell population maintenance (6)
